Gene set: 19555670-Table1a
Species: Homo sapiens
Database: Harmonizome dataset GeneSigDB Published Gene Signatures
Study: PMID:19555670
Link: http://genesigdb.org/genesigdb/signaturedetail.jsp?signatureId=19555670-Table1a
Set type: PubMedID
Association: gene-PubMedID associations by PubMedID of publication reporting gene signature
Measurement: association by data aggregation

Genes (18):
H2AC19, COL9A3, RSL1D1, CLDN14, RAN, PPM1B, ABCF2, CSTF3, RGS2, SIK1, H3C10, GSDMB, THEMIS2, SAT1, H2AC6, H2BC12, RGS5, H2AC7
